Transcription factor: Zfp800 (zinc finger protein 800)
Species: Mus musculus
Database: DoRothEA, low-confidence levels D and E
Confidence scale: A (highest, curated) to E (lowest, predicted from motifs or co-expression)

Confidence E, positive mode of regulation (772):
1110059G10Rik, 1700066M21Rik, 3110001I22Rik, 4930523C07Rik, 5730480H06Rik, 6030458C11Rik, 6430571L13Rik, Abce1, Abhd13, Abhd14a, Abhd17b, Abhd5, Abl2, Acbd3, Acer3, Actr2, Adam17, Adnp2, Adss, Aff4, Afg3l2, Agfg1, Aggf1, Ago2, Ahctf1,
AI837181, Airim, Ak6, Akap13, Akap8, Akirin1, Akirin2, Alkbh7, Amd1, Amd2, Ammecr1l, Ankhd1, Ankle2, Ankrd12, Ankrd13c, Ankrd17, Ankrd28, Ap1g1, Ap4e1, Ap5m1, Api5, Aqr, Arap2, Arf6, Arfgap3,
Arfgef2, Arg1, Arid2, Arih1, Arl13b, Arl5b, Armc8, Arxes1, Arxes2, Atf6, Atp11b, Atp11c, Atp13a3, Atp2b1, Atp5me, Atp6v0a2, Atxn1l, Atxn7, Avl9, Bach1, Bag5, Baz1a, Baz2a, Bclaf1, Bloc1s6,
Bltp3b, Bnip2, Bnip3l, Braf, Brap, Brix1, Brwd3, Btaf1, Btbd1, Btg3, Bzw1, Cab39, Calm3, Camsap2, Cand1, Capza1, Capza1b, Cars1, Cbfb, Cblb, Cbll1, Ccdc47, Ccdc59, Ccnc, Ccnh,
Ccnj, Ccnk, Ccnl1, Ccnt1, Ccnyl1, Cct6a, Cd164, Cdc27, Cdc37l1, Cdc42se1, Cdk12, Cdv3, Cebpg, Cebpz, Cep350, Cfap97, Chd1, Chd7, Chic2, Chid1, Chsy1, Chuk, Clint1, Clock, Clpx,
Cmtm6, Cnot1, Copb1, Copz2, Coq10b, Cpeb4, Csnk1a1, Ctf1, Cul1, Cul3, Cul4a, Cuta, Cyld, D1Pas1, Dazap2, Dbf4, Dcaf1, Dcaf13, Dcp1a, Dcun1d1, Ddx18, Ddx20, Ddx21, Ddx24, Ddx3x,
Ddx46, Ddx5, Ddx52, Dennd4a, Dennd6a, Desi2, Dgcr6, Dhx15, Dhx29, Dhx32, Dhx33, Dhx36, Dhx8, Diablo, Dicer1, Dimt1, Dis3, Dkc1, Dlg1, Dmac1, Dnaja2, Dnajb14, Dnajc2, Dnajc24, Dnajc25,
Dnajc3, Dnph1, Dnttip2, Dr1, E2f3, Eaf1, Echs1, Ecpas, Edem1, Ednrb, Eif2ak3, Eif2s1, Eif5, Elf1, Elf2, Ell2, Eloa, Eml4, Entpd4, Entpd4b, Eny2, Eogt, Erbin, Ern1, Esco1,
Esf1, Etf1, Etv3, Exoc8, Faf2, Fam135a, Fam177a, Fam177a2, Fam199x, Fam221a, Fam91a1, Fanci, Fastkd2, Fastkd5, Fbxo28, Fbxo30, Fbxo38, Fbxw2, Fem1c, Fhip2a, Fndc3b, Fnip2, Fubp3, Fyttd1, Fzd6,
G2e3, G3bp1, G3bp2, Gabpb1, Gapvd1, Gart, Gclm, Gfm1, Ggnbp2, Glul, Gmps, Gnai3, Gnl2, Gnl3, Golt1b, Gosr1, Gpatch11, Gpr137, Gpr75, Grpel2, Gtf2b, Gtf2h1, Gtpbp4, H3f3b, Hat1,
Haus2, Haus6, Hcfc1r1, Hdac11, Heatr1, Heca, Hectd1, Hif1a, Higd2a, Hipk1, Hipk3, Hivep1, Hivep2, Hnrnpf, Hnrnpk, Hook3, Hs1bp3, Hspa13, Hspa14, Ice1, Ifngr1, Ikzf5, Il1r1, Il6st, Ino80d,
Irak4, Ireb2, Itch, Josd2, Kat6a, Kctd20, Kctd3, Kdm5a, Kdm7a, Kdsr, Kif2a, Kif5b, Klhl18, Klhl2, Kpna1, Kras, Krr1, Larp1b, Larp4, Larp4b, Lemd3, Lin7c, Llph, Lrr1, Lrrc20,
Lrrc40, Lrrc58, Lrrc8b, Lsg1, Ltn1, Ltv1, Luzp1, Lysmd3, Macroh2a1, Mak16, Man2a1, Map1lc3b, Map2k4, Map3k2, Map4k5, Mapk1ip1, Mapk1ip1l, Maskbp3, Mcmbp, Mdm2, Mea1, Med1, Med13, Med6, Mib1,
Mier1, Mier3, Mkln1, Mob1a, Mon1b, Morf4l2, Mosmo, Mphosph10, Mpi, Mpnd, Mrpl32, Msrb2, Mta2, Mthfd2, Mtmr1, Mtmr6, Mtmr7, Mtmr9, Mtpap, Mtrr, Myl6b, Mynn, Mysm1, Mzt2, Naa25,
Naa30, Naa50, Nampt, Napg, Ncbp2, Ncoa3, Ndfip2, Ndufa3, Ndufa8, Ndufb10, Ndufb11, Ndufb11b, Ndufb7, Ndufs7, Necap1, Nfkb1, Nfx1, Nifk, Nip7, Nipbl, Nkapd1, Noc3l, Nol11, Nolc1, Nom1,
Nop14, Nop58, Npat, Nras, Nrbf2, Nrip1, Nsrp1, Nsun2, Nucleolin, Nudcd1, Nudt21, Nufip1, Nufip2, Nup107, Nup133, Nup153, Nup155, Nup205, Nup50, Nup50l, Nup54, Nup58, Nup88, Nup98, Nus1,
Opa1, Osbpl8, Ost4, Otud4, Otud6b, Pabpc1, Pak2, Pank3, Pcbd1, Pcf11, Pcgf6, Pdcd2, Pde12, Pds5a, Pdzd8, Peli1, Phf20l1, Phpt1, Piga, Pigw, Pik3c2a, Pikfyve, Pitpna, Pitpnb, Plaa,
Plekha3, Pmvk, Pno1, Pnpla8, Polr2b, Pom121, Pp2d1, Ppfia1, Pphln1, Ppil4, Ppp1r15b, Ppp1r2, Ppp2ca, Ppp4r1, Ppp4r3a, Ppp4r3b, Ppp6c, Ppp6r3, Pprc1, Pptc7, Prdm4, Prdx2, Prdx5, Prelid3b, Prkaa1,
Prkcsh, Proser1, Prpf18, Prpf4, Prpf40a, Prpf4b, Prrc2c, Prrg1, Prxl2c, Psen1, Psma6, Psmc6, Psmd11, Psmd12, Psmd5, Psmd6, Psme4, Psmg1, Pspc1, Ptpn1, Ptpre, Ptrh2, Pum3, Purb, Pus7,
Pwp1, Pyroxd1, Qdpr, Qrich1, Qtrt2, Rab11a, Rab12, Rab18, Rab1a, Rab21, Rab22a, Rab27a, Rab5a, Rabep1, Rabggtb, Raf1, Ralgapb, Ranbp2, Ranbp9, Rap1b, Rb1cc1, Rbak, Rbbp6, Rbbp8, Rbm12,
Rbm17, Rbm27, Rbm3, Rbm44, Rbm7, Rbm8a, Rbm8a2, Rbmx, Rbmxl1, Rc3h2, Rcor2, Reep3, Rel, Rev3l, Rexo1, Rfwd3, Ric1, Rif1, Riok1, Riok3, Ripk1, Ripk2, Rlim, Rmc1, Rmp64,
Rnaseh1, Rnf138, Rnf138rt1, Rnf149, Rnf32, Rnf4, Rnf6, Rnft1, Rnmt, Ro60, Rp2, Rpgr, Rprd1b, Rps6ka3, Rps6kb1, Rrm2b, Rrn3, Rrp1b, Rsbn1, Rspry1, Rsrc2, Sar1a, Sar1b, Sbds, Scaf11,
Scaf4, Scaf8, Scyl2, Sdad1, Sde2, Sec16a, Sec22b, Sec23ip, Sec24a, Sec24b, Seh1l, Selenoi, Senp1, Serpinb8, Setx, Sfpq, Sgpp1, Shoc2, Sil1, Sirt1, Slbp, Slc25a11, Slc25a32, Slc25a44, Slc25a46,
Slc30a5, Slc30a6, Slc30a7, Slc36a4, Slc71a2, Slc72a1, Slk, Smc5, Smchd1, Smndc1, Smu1, Snap23, Snip1, Snrnp25, Snrpa1, Snw1, Snx4, Socs4, Sos2, Spag9, Spen, Spire1, Sppl2a, Sprtn, Sptlc1,
Spty2d1, Srfbp1, Srp19, Srp72, Srsf10, Ss18, Stk17b, Stk4, Stx12, Supt16, Supv3l1, Susd6, Suz12, Syncrip, Taf2, Taf4b, Taf9, Tank, Taok1, Tasor2, Tax1bp1, Tbc1d12, Tbc1d15, Tbc1d23, Tbk1,
Tbrg1, Tcerg1, Tcp1, Tdg, Tent2, Tent4a, Terf2, Tes3-ps, Tex10, Tfam, Tgfbrap1, Tgs1, Thap12, Thumpd3, Timm23, Tlk2, Tm9sf3, Tmed5, Tmed7, Tmem165, Tmem248, Tmem256, Tmem33, Tmem87a, Tmf1,
Tmx1, Tmx3, Tnks2, Tomm20, Top1, Topbp1, Tor1a, Tpp2, Tra2b, Trappc10, Trappc8, Trim33, Trip12, Trmt6, Trnt1, Trp53bp2, Trp53rka, Trp53rkb, Tsr1, Tsr3, Tstd2, Ttll1, Ttpal, Tubb1, Tut7,
Tvp23b, Twf1, Txlng, Uap1, Uba2, Ubap2l, Ube2d3, Ube2j1, Ube2k, Ube2w, Ublcp1, Ubp1, Ubqln1, Ubr7, Ubxn4, Uchl5, Ufm1, Ugcg, Uggt2, Uhmk1, Urb2, Usp1, Usp10, Usp14, Usp15,
Usp16, Usp3, Usp38, Usp42, Usp6nl, Usp7, Usp8, Utp11, Utp15, Utp18, Utp3, Vcpip1, Vkorc1, Vma21, Vps26a, Vps54, Vti1a, Wapl, Washc4, Wdr12, Wdr26, Wdr3, Wdr36, Wdr43, Wrn,
Wtap, Xpo4, Xrn1, Xrn2, Yes1, Ylpm1, Yme1l1, Yrdc, Ythdc2, Ythdf1, Ythdf2, Ythdf3, Yy1, Zbtb11, Zbtb2, Zbtb21, Zbtb24, Zbtb33, Zbtb35, Zbtb43, Zbtb6, Zc3h12c, Zc3h15, Zfand6, Zfp105,
Zfp12, Zfp207, Zfp217, Zfp317, Zfp367, Zfp451, Zfp507, Zfp560, Zfp575, Zfp639, Zfp654, Zfp655, Zfp770, Zfp791, Zfp91, Zfp956, Zfy1, Zfy2, Zkscan14, Zkscan8, Zpr1, Zup1
